ventral posterior medial nucleus
Homo sapiens, Harmonizome dataset Allen Brain Atlas Prenatal Human Brain Tissue Gene Expression Profiles

Set type: tissue
Association: gene-tissue associations by differential expression of gene across tissues
Measurement: gene expression by microarray

High expression (1280):
SERPINE1 LINC00207 CIP2A IP6K3 CAPN13 ZNF408 ARHGAP27P1 CPSF4L UGT2B15 CHAT LRRC49 SMPX IDI1 ZNF471 REG1B SYCP1 MRPS21 RHEX SPTSSB SMCO2 RAB33B OR14I1 TRPC1 CHML LYPD8
KLHL41 ZBTB8OSP1 MAP6D1 FZD9 TRPC3 ATP1B3 ADAM23 CYP19A1 TMEM41A CRHR2 ASCL4 CALML3 GLIS2 AGXT2 YAF2 KLF6 FKBP3 SLC22A31 GRM1 KRTAP17-1 LIN7A ALOX15B FCHSD1 NCR3 GPR25
MDS2 LINC00467 KRTAP23-1 SERPINB3 OR2A14 MYH15 CIT CLMN HTR7 MYOT ZNF75D PANK3 GALNTL6 SOX14 RGPD4-DT HAO2 KLHDC7A AP3S1 REG1A TGM3 LOC440934 NAP1L6P RAB6D HRC MRGPRX1
CYSTM1 METTL21A LOC100130815 CLDN15 ANKRD9 ALOXE3 NUFIP2 TXNDC17 PIGV FAM222B ZNF658 GLRA3 LYSMD4 MARCHF2 TBC1D19 PAQR9 AP1S3 ATP2B1 PKIB SERPINB4 TTLL11 OVOS1P INSYN2A RABEP1 TSPAN17
MCF2 RSU1 CARD18 UNC5B-AS1 FUT9 SYNPO2L PHACTR2 FNDC1 KCNJ5 GALNT14 GOLGA2P10 LRRC39 TRUB1 SDHAF4 CFAP144P1 ITIH3 LOC100288798 MAEL PTPN3 TAMM41 KLHL5 HDC ATXN1 LINC00339 SLC16A14
CXCR3 LCN1 ADAM19 ZNF613 RASSF5 TNR ATP11A DCBLD1 CDR2 ENTPD7 SETDB2 MTMR2 TMEM126A TRIML2 DEFA5 MOGAT1 TSPAN2 KLK6 KRT33A WSB2 DNAJC25 SPRING1 PIK3R3 MGC16025 LOC100129434
FERRY3 PRDM11 TP53AIP1 RPS6KA4 RHBDL3 MARCHF3 C19orf12 SPINK6 RGS16 IL22RA2 CUL2 UCP1 OPN1MW GPA33 INPP5A CACNA1B DYNLT3 NEXN ZAP70 WDR81 FAM13B KLHL33 ZFP2 PCOLCE2 TBC1D8
DYNC1LI1 PLS1 RPAP3 CRYBB3 HK3 HCFC2 TMEM79 NUDT15 TSLIG1 ZBTB11 CEBPE SYNDIG1L GTF2H5 RASL11A PPM1H HOMER2 DCAF17 HINT1 ATG4A GP6 MEF2A FAM149B1 SMIM19 SH2D5 IFNA1
NIPSNAP3B YOD1 SMAD7 MBD4 METTL9 GATB WNT2 KRT6C COPS4 SMARCD2 BANK1 SYNPO2 ATP10A LIPH CAMK2D STYX HSD11B2 MYF6 TAL1 TOM1L1 TPMT ATP5MK C2CD4A CTNNB1 LOC619427
ACHE GOLGA2P7 CLOCK SH2D3A BMP10 OR8D1 DNAJC19 SUB1 TAFA4 TOMM5 C1orf210 NLRP5 ITIH6 BBS7 SSR3 LOC554207 ITGB1BP2 XYLT2 TSPEAR GRXCR1 DCAF4 PIGP KCND2 CCNY ARHGEF33
DDX1 IGKV1D-8 SOCS1 PDSS2 ADORA2A-AS1 OPRL1 LOC400553 CPEB3 ZNF833P PTK2B QTGAL GJD4 ASB4 SAMD5 GLDN MRPS33 CD47 ADRB3 NME2 PROK2 CATSPERZ ST8SIA6 STAC RORC MRPL15
CCDC68 RORA VPS41 HIF1A PTH2 KIAA0232 STK39 SCP2D1 GHR LRTM2 PKP4 UBE2W TFF1 UNC13C CRHR1 MRPL35 SNN PPM1E ADM2 ZNF233 FGF5 ESYT3 RASL10B LOC100289143 FRMPD2
LEF1 MAP1B CYSRT1 CFHR4 NIPSNAP3A GML PCARE LOC729973 LOC732272 NR2F1-AS1 B3GAT2 NTNG1 JAZF1 TARS1 OR6C2 RAG1 LOC728175 PRR35 SP6 SLC12A8 SLC29A3 PCP4 EEF2K ERO1A TAS2R40
LINC00475 SIRPD HPS1 MGAT4C CRNN STPG1 HPSE2 SYT9 OR8H1 NRXN1 MTFMT MOB4 C11orf87 NME2P1 EHD4 LMBR1 SRSF12 RWDD2B LOC100288908 USP32 PRICKLE1 MAGEA1 ERCC8 RASGRP3 GUF1
KPNA4 ESRRB KCNA10 ZBTB1 TMEM40 LINC00896 SLITRK6 CORO6 PRADC1 ABCG4 COPS7B RASGEF1B OR10K2 SACS DUOXA1 UCA1 ERGIC1 OR2Y1 ADAMDEC1 CLMP HCCAT5 USP31 LHFPL5 NTAN1 DTX2
MPPE1 DKK4 LINC00608 RHOXF2 MAP2K7 ATXN1L TNNI1 DMBX1 FGF4 RARS2 VASP LOC100130100 KLLN ZBTB37 TPD52 MAGEC2 CXCL5 EML4 LRRC40 MTHFD2 DPM2 ZNRF2 LINC00472 UROS LCN8
TSSK3 RGMB BTBD7 LRRC20 GSG1L OR2AE1 ORC3 ZCWPW2 BSPH1 FLJ38576 TINCR SPHAR XCR1 FBXO28 AMHR2 PYY PRMT6 SEC14L4 TBKBP1 BORCS8 CRTAC1 SMYD2 ADAM2 HHIP-AS1 HGC6.3
NEK8 CDR1 ICMT PDE5A PERP FLJ13744 TMOD3 ACP7 POU5F2 GABRP ICOS LOC100129781 GIPC3 YDJC YBX2 TXLNB DCSTAMP CRYGN GDPD4 RTN4RL1 PSMA6 WDR41 CCDC83 TUBB1 A2ML1
NETO2 SLC10A5 TRMT1L KMT2D LINC00626 HOXD12 METTL5 CMSS1 MTIF2 C11orf40 WFDC11 CC2D2B DPRX SLC6A9 TNFSF13 WLS CYP7A1 NDUFB3 PGM2L1 DGAT2L6 SLC41A2 GFPT1 PRKAA2 ARV1 RGS19
ZNHIT1 KCMF1 FGF8 CYRIB CCDC126 RUNX1-IT1 PLAAT1 SMIM1 SEMA4B B3GNT7 KIZ EIF4G2 BRCC3 TMEM126B ZNF731P VPS36 LOC284412 PRSS58 CDKN2B ACSL3 UBE2Q2 HTR7P1 RGS11 OR13H1 TBPL1
PBLD RAB11FIP3 GTF3A RAB17 PTGES2-DT NT5C3B TPSAB1 ACTRT2 SHANK2 CELA3A AMD1 PMEL TMEM50B ARHGEF38 GLB1L3 MZB1 RPSAP15 RGS9BP KCNH8 LIME1 B3GLCT TCP11L1 P2RX2 DGKQ UBTD1
DYRK1A TCOF1 BTBD1 SIGLEC12 NBDY CTNS CPO GRIN2D NR2C1 TPSD1 SYDE1 TXN ENTPD2 PTPRS RBBP8NL CNTN6 IFT57 GRIA4 TAFA1 USP32P2 OXGR1 EPB41L4B GASK1A LINC00315 KSR1
CEP126 SPINK2 C3orf52 LMO1 LOC100132304 LY6G6F ARF4 LINC02716 COPS2 NXNL1 SLC66A1LP IL17C CDADC1 WDR1 REN RDH12 OR5K4 ZHX1 RASD1 R3HDM1 ABHD12B LHFPL6 SEC14L5 ZNF596 GJA10
UPRT NTAQ1 SPRY3 TMPRSS3 KIRREL1 PRSS47P LOC650157 LNX2 CYP2C8 ARMC8 MGST3 STRA13 VAV3 KLF14 PPP2R3C HS6ST3 OLFM3 LTA ADRA1B LONP2 ZC2HC1A UFSP1 TLDC2 LOC441052 IL1R2
CPT1B FUCA2 AGXT PPP2CB DKK3 CAPZA1 EPHA8 AQP7P1 ZNF165 ATP5F1E MRPS18C KIF18B BMAL2 SOX30 SAMD15 OR10A5 DGCR5 TMEM183A OGFRL1 SLC2A6 USP45 ZNF436 SIGLEC17P PNOC CERS6
FZD10-AS1 OTUB2 KITLG VTCN1 IGSF21 PDCD4 MRPS24 POLR2J2 NDUFAF8 MYOF TNFRSF9 GKN1 UTP14C BRMS1L ADAM12 LTK POU2F2 TCL6 TRMT10C ZNF329 LINC01011 ESX1 IYD SHISA6 DR1
GPR156 SLC25A47 CHGA SPANXN2 CHRM2 CTAGE4 OPRK1 OR51T1 ABCA17P RIC8B GK NRN1 HOXD8 LINGO2 INPP4B USP6 GZF1 OLA1 SH3BP1 STARD3NL INTS1 DPH3 TRHR KLHL13 KCNA4
POLR1F IQCH GATA3 SLC2A4RG PPHLN1 RNF220 DIPK1B TBC1D29P NANOS2 AKAP12 OR2M7 OR10G4 DCST1 CDYL2 DDI2 SLC38A8 EVX1 GAS8-AS1 SLC6A17 ACTRT1 SORCS2 DYM COMMD10 OR13C4 PLPP6
PHEX LOC283683 OR7D4 C1orf53 NR1H4 TEDC2 OR5V1 SLC6A8 WBP2NL FAM185A SEC62 FAM90A1 VWA3A APOC3 ETNK2 COXFA4 ISX UBE3C NPY6RP ZNF703 SH3GLB1 CTAG2 ZNF285 PUSL1 ATP11C
SNAP29 GPX5 COX17 PLEKHA1 VENTX PAXX OPN4 CREG1 PARP8 RGS18 PGAM5 COX6A1 MARK4 STRN3 FOXC2 LOC401913 UTRN JAKMIP1 CDKN1A ALDH1B1 NQO1 RAB6A UPK3B CBLN4 AASDHPPT
DEFB1 PPY2P OR2Z1 PCNX3 KAZALD1 OVGP1 AFAP1-AS1 MESP2 PRSS21 TYW5 TUBA8 SUPT20HL1 UBE2A ACOT13 ZNF470 CARD14 TUSC2 FIGN DNAJC28 ANXA3 PSORS1C2 MRAP2 CRH CCDC160 CCT8L2
PRB1 SLC24A3 SCP2 MEI1 ADAP1 NTN3 TMEM38A FMR1NB CPNE4 CASD1 CCBE1 TRAPPC10 ZNF443 NALF1 ZFHX4-AS1 OSTM1 CMC2 DKFZP434A062 GTPBP10 RDH14 NR1D2 UQCR11 SNX4 KLC2 SMAD2
OR2A4 TCF7L2 NHLH2 CLDN7 LMAN1L ABHD10 EMB IDH1 SYNE3 TBC1D12 MKKS PLBD2 RAB10 PTGER3 RXFP3 NAXD DPYS GUK1 CRLF2 SLC35C1 ITGAV PVALB BMP5 CCDC85A ANO5
CYLD KCNG4 PIP DCUN1D5 VAMP4 RNF157 MLNR NDUFAF4 SRPK2 BMAL1 PTPN1 SOWAHD GOLGA6C TASOR2 LHX9 LRP2 PAK4 SLC25A40 GRB14 TULP2 RNF207 MYH4 ENTREP3 MON1B CT47B1
YWHAG CSHL1 OR6C65 PTPN20 ASB2 PIK3R6 RNF215 RPS6KA6 KIAA1549L PSMA8 PTPN22 C3orf70 OR5H1 HOXA11 SLC37A1 ZNF271P GOLGA1 LCE4A CACFD1 ZNF416 SLC17A9 CYP2W1 KY EDC4 CADPS
BAK1 GRIN3A ZMYM4 FGF7 RDH13 GPR180 CCDC187 NUTM2F ARPC2 LGI4 RAB18 CSPG4P2Y C20orf202 COG3 FUT8 MAN2A1 COX6C OR1F2P DEFB119 TLR5 BNIP3 YWHAZ PAPPA CACNA1G NPTX2
JAK3 PRF1 HLF OR6N1 ZNF425 DPPA3P2 SVIP REG3G CETN4P PIGC ADARB1 TBC1D28 PGBDF LOC401176 SLC4A9 SPI1 TMEM277P SLC17A6 FER1L4 SH3RF2 CDK8 CTRC TNFRSF13C SH3PXD2B B3GNT3
FOXN3-AS2 ACTRT3 LBX2-AS1 DIXDC1 MATN3 ARL6IP1 TBX5 GDPD5 FGF7P3 SNAI3 SPOCK1 LINC00942 LDLRAD4 KRTAP3-1 COX11 DEFB115 PADI2 C6orf58 MGAT5B KLHDC7B SPATA3 FAM182B LOC729680 UMAD1 LINGO4
HEYL CPEB2 RAB3GAP2 DHRS4-AS1 FLJ32154 KCNK10 PATE3 SLC2A3P1 OR5M9 GPR153 HMX1 INTS13 CA10 CFAP97 ABCA7 TEKT4P2 PTP4A3 TES TLR10 TRAF1 STARD8 FLYWCH2 TGM7 ZNF132 RIPPLY1
SPRYD7 RAB4A ZMAT4 TTC9 MESTIT1 RARS1 EEA1 SSC5D HHLA2 TANC1 UQCRQ DICER1-AS1 CHRNA2 TFB1M LRRTM3 IHH SLC25A24 PSMD12 CCDC148 CUL9 SLC25A32 IGFN1 CBLL1 PPP2CA GRIK1
ZNF280B TEX44 KLK1 RPS19BP1 ARL6IP5 PDCD1 PLA2G15 PRAF2 MCEE HIC2 RTN2 SAG ISM2 LDHAL6A FAT3 RASGRP2 NFX1 CEP15 RHOXF2B ADAMTS18 LANCL3 KRTAP5-AS1 SAMD12 KCNH4 BDH2
ZG16 MUC20 KRTAP4-11 MARVELD3 GNG4 GLYATL3 PPIP5K2 FAM47C KRT28 TNFRSF10C OR6C74 CTAGE11P ZSCAN20 LOC375196 NKX6-3 CLTC ZNF229 STING1 SLC23A3 GPR32 ENHO SLC18A2 LSMEM1 PALM2AKAP2 UGDH
MTUS2 OLFM1 LRRC30 HSH2D NR1D1 DUOXA2 ZBP1 COX7A2 CUL3 BICDL1 PATE2 SREK1IP1 DTD2 LOC648987 LOC643797 OR2B11 GPATCH2 LOC440570 MAST1 MTREX SGTB ZNF687 PDGFA STEAP2 ADRA2B
MGC39545 SCOC URAD GABRA5 PPP1R1A MAGEB2 NPFFR1 LIPT1 GYPE SPTBN5 BSPRY MZT1 PITPNM1 RAI1 MYEOV SPPL2B FOXP2 EEIG2 SEPTIN4 YWHAQ LRRC15 SLC30A9 ARMC10 RLIG1 PHOSPHO1
KRTAP20-2 COMMD6 OTX2 RSRC1 METTL15 SPATA22 WDR12 ESRRA SEMG2 MB21D2 TMEM169 HIVEP3 FASTK SMCR8 CPNE8 CHAC2 SPINK7 RAB6C TAX1BP1 CLEC10A SERINC4 RAB22A SYNJ1 ZFP28 CLEC11A
ZCRB1 RAPSN RAP1B ADAT2 TET3 PPP1CB LRRC10 OR2T33 CLPSL2 CHRNA7 MRPS15 DNAJB13 MLF1 SRRD NEFL CHST13 NLGN1 ZFP30 FTMT ZNF284 DERL1 DNAJB3P TOX YIPF7 KIRREL3
KMO DNAH14 ADCY5 KLK3 DYRK3 DAND5 USH2A NDUFB2 NECAB2 LRFN5 POLR2K NGLY1 LOC100288560 MSLNL SLCO1B7 PRMT8 GLYATL1P4 WFDC5 GFM2 DOC2GP COX16 MISP NCS1 FTH1P14 GGTA1P
TMEM163 ABCE1 CHST2 OR52A1 CCN4 HARBI1 PHETA1 WDR75 DOK7 TEX46 AP1S1 RNF212 OTOS FLJ32742 SH3D19 ZFAND6 DND1P2 CYP11B2 ZNG1A OR1D4 DPH3P1 LRRC37A6P TP73 VGLL2 IL17REL
NFU1 TM9SF3 SLC6A4 SLC45A1 DNM1P35 NTF3 OR10J3 IMPA1 MTMR9 CDRT4 EPHB3 GCK KRR1 FUT1 PCDH9 CHSY3 NDUFS1 PDE4B CBLN2 SLC5A5 CDC42SE1 STMP1 SLC22A12 PLCH2 NDUFB2-AS1
TATDN3 NUDT3 WASH7P OR4D9 ITGA8 AMH MPP2 LMOD2 ADAMTS19 ZNG1F CASS4 KRT12 ROGDI SLC5A2 USP43 TLN2 ARHGAP12 ERC2 DBX1 FAM201A DUSP21 CDC37L1 USP24 SBSN CADM2
AHR KRTAP10-2 BHLHA15 KTN1 SMARCD3 GALC MAGEA12 CNGB1 DUSP7 SLAMF1 LINC00886 ESPN DCUN1D3 LINC00593 MSH4 TTC24 KIFC2 STX19 ZBTB7B CALHM6 OR10K1 NCOA7 LOC100289361 CR2 FRAS1
RNF14 TRPV3 AJM1 MRGPRD LRRN1

Low expression (330):
MPV17, ABT1, CTSB, GLA, HM13, LIAS, SSTR2, COQ8A, KRT18, SLIT2, C6orf89, RILPL2, TMEM185A, C14orf93, LYAR, SLC16A2, CNBP, AK3, TDRKH, ZBTB16, STX2, GPATCH8, NCOR2, TXNL4B, FTSJ3,
IK, PACSIN2, PSME1, LSG1, BSDC1, KRT18P65, CTBP2P4, HYI, EIF4A3, THEMIS2, CSKMT, CNR1, HSP90AB1, PENK, HAUS4, GAPVD1, CXorf38, GALNT1, CHMP1B, GPR137B, CZIB, VGLL4, LOC441454, SRSF5, MCUB,
ZNF536, GOLGA2P5, HNRNPA1P12, CCDC149, LUC7L, PSMC3IP, CAT, YTHDF1, IFT46, MTRFR, TPBG, PMF1, SART1, HNRNPA1P35, CD151, ERGIC3, MAD1L1, TMEM200C, SAP18, TBL1Y, PPP2R3A, CHMP2A, PRPF19, XRCC1, SYF2,
PAGR1, ADD1, SNX1, PIH1D1, ARMH4, RPL23AP32, TRMT10B, YJU2, FREM1, RCBTB2, POM121B, JRK, PHF2, CCDC93, ZSCAN18, LOC646999, DIS3L2, NTN4, SMG6, UFC1, EXOC3, NAA35, SRSF4, HSP90B1, HNRNPA1L2,
PACC1, COPB2, PGRMC2, H3-3B, CERK, HPCA, TCF25, FRAT1, PIP5K1B, ST13P18, CNPY3, MRPL58, POLR1C, HADHA, TAF1, IRF7, RSF1, PRDX1, GTF3C6, P3H1, CBFA2T2, SMAD9, AGPAT4-IT1, RNASET2, BUD23,
GUSBP2, SCGN, SDHD, ATRN, PCDHB12, SZT2, SETD4, FRAT2, UBE2J1, CXCL12, ST13P1, LOC392264, MESD, BAIAP2-DT, MBTPS1, C1orf56, HNRNPA1P33, SPEN, DIDO1, MTHFD1, YIF1A, EPB41, KTI12, GALK1, PATZ1,
CSNK1A1P1, GAS2L3, HPCAL1, RPL28, CCDC191, GRIA3, TXNDC15, AEBP1, PTMA, PDCD7, DNMT3A, RPA2, EIF3L, SMAD5, WIPI2, YIPF3, EHMT2, NPY, ERCC6L2, BGLAP, NEO1, BRF2, PRPF8, KIRREL2, GOLM1,
ZNF609, INTS10, LINC01249, RNF20, HNRNPA1, CBX1, PRDM2, PDE12, RRBP1, INO80C, NACA, HEATR4, GPD2, ZNF532, MAGEH1, BRD7, DCAF16, GPRC5C, COG1, PLIN2, BMS1P1, IST1, IP6K2, CLN6, PPARGC1B,
ST13P2, PWWP2A, NASP, SNRNP48, CBFB, PLTP, GPR107, PTOV1, FBXO42, TSEN34, RNF114, HMCES, ABCA11P, RNF185, VWA1, ERCC5, DHPS, DDOST, NCAM1-AS1, INTU, MIDEAS, PSMB4, LOC644563, ST13, TMEM185B,
PPIL2, CHD8, HYPK, TMED10P1, DUSP19, MFAP1, PMS2P3, HNRNPH3, SNRNP200, ALMS1P1, GUSBP3, GLG1, EXOC4, LAYN, XRCC6, ELOVL5, BCL6B, CEP89, TSFM, RNF103, WNT7A, SLC31A1, DCPS, TMEM39B, RABGAP1,
HLA-F-AS1, H3-5, TTC28, CICP26, EIF3H, PSMG2, UXS1, PTGS1, HNRNPA1P60, RAB9A, PHLDB3, CCS, MANF, RPL10A, HIP1, ISCU, STAB1, KLC1, TLE3, MGC16142, TRERF1, SMTN, TGS1, CFAP276, SDAD1,
NELFE, ORAI1, PLEKHA2, ULK4, SF3B3, NCKAP5, SF3B2, ANKZF1, OSBP2, PUF60, LOC389765, CAPNS1, MUTYH, NUP210, DAG1, KDM3B, UBALD2, ZRSR2, ADAMTS4, PLXNB2, MAFB, MAP7, USP4, ADAMTSL3, LDB1,
RSPO2, TYW1B, ALMS1, TAB1, IKZF5, WASF2, LMO4, POLR2J, ZER1, ZYX, FKBP15, ANKRD44, IL17RD, CRTC2, ARHGEF5, ZFP91, BRAT1, LRRC57, MAF1, NCAPD2, ANKRD11, CHCHD3, SYTL5, DDX39B, SPATA6L,
KLHL14, SUGT1P1, ARL5B, PLXND1, CDC14B
